microRNA set: muscle contraction (GO:0006936)
Species: Mus musculus
Database: miEAA, GO Annotations indirect mature

microRNAs (70):
- mmu-miR-342-3p
- mmu-miR-363-5p
- mmu-miR-181a-5p
- mmu-miR-302a-3p
- mmu-miR-501-5p
- mmu-miR-145a-5p
- mmu-miR-1971
- mmu-miR-17-5p
- mmu-miR-129-2-3p
- mmu-miR-223-3p
- mmu-miR-425-5p
- mmu-miR-292a-3p
- mmu-miR-149-5p
- mmu-miR-3064-5p
- mmu-miR-466i-5p
- mmu-miR-5119
- mmu-miR-466l-5p
- mmu-miR-290a-3p
- mmu-miR-466f-3p
- mmu-miR-23b-3p
- mmu-miR-466i-3p
- mmu-miR-19b-3p
- mmu-miR-1896
- mmu-miR-466k
- mmu-miR-467c-5p
- mmu-miR-467b-5p
- mmu-miR-362-3p
- mmu-miR-9-5p
- mmu-miR-24-3p
- mmu-miR-5101
- mmu-miR-5107-5p
- mmu-miR-3072-3p
- mmu-miR-467a-5p
- mmu-miR-291a-3p
- mmu-miR-1195
- mmu-miR-590-3p
- mmu-miR-7b-5p
- mmu-miR-302b-3p
- mmu-miR-1981-5p
- mmu-miR-34b-5p
- mmu-miR-324-3p
- mmu-miR-295-3p
- mmu-miR-124-3p
- mmu-miR-294-3p
- mmu-miR-301b-3p
- mmu-miR-26a-5p
- mmu-miR-1199-5p
- mmu-miR-298-5p
- mmu-miR-1a-3p
- mmu-miR-709
- mmu-miR-29b-1-5p
- mmu-miR-3071-5p
- mmu-miR-329-3p
- mmu-miR-340-5p
- mmu-miR-466d-5p
- mmu-miR-875-3p
- mmu-miR-696
- mmu-miR-335-3p
- mmu-miR-302d-3p
- mmu-miR-541-5p
- mmu-miR-5135
- mmu-miR-136-5p
- mmu-miR-1894-3p
- mmu-miR-129-1-3p
- mmu-miR-129-5p
- mmu-miR-291b-3p
- mmu-miR-467d-5p
- mmu-miR-3085-3p
- mmu-miR-539-5p
- mmu-miR-3089-5p
